Organism: Homo sapiens
Source: Enrichr library DepMap WG CRISPR Screens Sanger CellLines 2019
Set type: genes whose CRISPR knockout reduces the fitness of a cancer cell line
Resource: https://depmap.org/

Genes (235):
ABCB1, ABHD13, ACAP2, AGR3, AKAP3, AMY1B, ANGPT1, ANXA3, AP3S1, APIP, ARFRP1, ARHGAP11A, ARHGAP11B, ARL1, ATL1, ATP5MJ, BNIP3, BOLA3, BORA, BPTF, BTAF1, BTBD7, C12orf75, C19orf53, C2orf76,
CAB39, CAMK2B, CARM1, CARS2, CCDC38, CCDC43, CCNB1, CCNT2, CCNYL1, CDADC1, CDCA5, CELSR2, CENATAC, CFAP47, CFH, CFLAR, CHCHD3, CMC2, CMIP, CNGA1, CNOT1, COIL, COMMD3, COMMD8, COX19,
COX20, CRIPT, DAZL, DDX50, DEFB106B, DEFB129, DNAJC11, DSEL, DYDC2, DYNLL1, E2F7, EAPP, EIF2B1, EIF3H, EIF4E2, EMC1, ERLN, ETFRF1, FAAP20, FAAP24, FAM133A, FAM133B, FAR2, FBXO25, FBXO42,
FCER1A, FGFR1, FMC1-LUC7L2, FXN, FZR1, GABARAP, GALK2, GEN1, GFPT1, GHITM, GINM1, GLRA2, GMNN, GOT2, GPX4, GSK3B, GTSE1, H1-2, H2AC7, HAPSTR1, HAS2, HEPN1, HESX1, HNRNPH3, HORMAD2,
HSF2, HSPE1-MOB4, HUWE1, IFNA4, IFNA5, IFT88, IL23A, IPO7, IQCB1, ITGAV, KERA, KIF20A, KLB, KLF16, KRTAP5-7, KRTAP9-2, LCE3D, LGI1, LIG1, LLPH, LPAR6, LRRC37A3, MAD2L1BP, MAGEA2, MAGED4B,
MANF, MAP1LC3B, MAP2K4, MATR3, MBD3L3, MCTS1, MIX23, MORN2, MPHOSPH8, MPPE1, MRPL45, MRPS5, NAE1, NCK1, NCOR1, NEK5, NHLRC3, NIT2, NSMCE3, NUCB2, NUCKS1, OLA1, PALM2AKAP2, PCDHGB1, PCMTD2,
PDCD5, PFDN1, PHGR1, PLA2G10, PMCH, PNPLA8, PPL, PPP1CA, PPP2R2A, PPP2R3C, PPP3CB, PRKAG1, PRKRA, RAD52, RANBP1, RBM48, RBM7, RCN2, RCOR1, REV3L, RFC1, RGPD2, RNF8, RPAIN, RPRD1A,
RPRD1B, RTEL1, RUMY4, RWDD4, SART1, SCAF1, SCAF11, SEC14L2, SETDB2, SGCD, SHLD1, SKAP2, SLC25A33, SLC25A40, SLFN12L, SMC1B, SNTA1, SOX2, SPANXN3, SPANXN4, SRSF5, STXBP3, SUCLA2, SUGT1, SURF6,
TAF4, TAS2R10, TCEAL7, TCEAL9, TDO2, TFPI, TIMM23, TIMM8A, TIPARP, TMEM184C, TOR1AIP2, TRAIP, TRIM37, TTC19, UBE2H, UBE2N, UEVLD, UGT1A5, USP7, VDAC2, VGLL3, VTI1B, YWHAE, ZBTB41, ZDHHC18,
ZMAT2, ZNF285, ZNF431, ZNF484, ZNF564, ZNF585A, ZNF69, ZNF823, ZNF98, ZRANB2

Gene set: CAL-72
